KLF4 (KLF transcription factor 4) (part 1 of 6)
Homo sapiens, UniBind robust binding sites

Method: ChIP-seq peaks with a well-placed motif match, within 1000 bases of a transcription start site; from most of the collection's experiments

Genes with a site, most supported first (15011):
ENSG00000289452, CAP1, NRAS, S100A10, LMNA, TAGLN2, RRP15, GABARAPL1, CALCOCO1, ANXA2, AC106028.2, AC106028.4, TUBB3, AC092143.2, EIF1, PGLS, PGLS-DT, RTN4, RIF1, ARL6IP6, NCOA3, ITSN1, CRYZL1, Z99774.1, MIATNB,
ENSG00000275942, ENSG00000276991, PDCD6IP, PDCD6IP-DT, MLH1, EPM2AIP1, CERT1, POLK, TUBB2A, ENSG00000228393, NDUFB9, TATDN1, SNHG7, C1orf159, DHDDS, TMEM222, TRNAU1AP, SNHG12, SNORA16A, PTP4A2, LOC128031832, NHSL3, THRAP3, STK40, PPT1,
LOC107984948, C1orf87, PATJ, ENSG00000271200, PRKAB2, ENSG00000180867, AC242426.2, ENSG00000203804, ENSG00000289457, S100A2, S100A14, MIR9-1HG, ZBTB37, GAS5, CD55, SDE2, ENSG00000289341, MAP1LC3C, ZNF33B, LOC105378268, ENSG00000226200, AC022387.2, NOLC1, STK32C, LRRC27,
CYP2R1, PPP1R14B, PPP1R14B-AS1, PPP2R5B, FOSL1, PICALM, PAFAH1B2, ENSG00000254678, FOXRED1, SRPRA, RAD52, ERC1, AC004803.1, LRRC23, ENSG00000111671, RPL13P5, FAR2, AAAS, CDK4, ZDHHC17, SH2B3, ATXN2, ATXN2-AS, RNF34, AC084018.2,
PSMD9, ENSG00000256950, AC069503.4, RSRC2, KNTC1, PARP4, CPAP, MTIF3, ENSG00000289827, DCLK1, COMMD6, EFNB2, PARP2, AL355075.4, RPPH1, IPO4, AL136295.17, GMFB, MTHFD1, ENSG00000234911, ACYP1, ZC2HC1C, HSP90AA1, KATNBL1, TMEM87A,
GANC, RAB11A, PKM, IQGAP1, ARL6IP1, ENSG00000260342, MAZ, AC009133.4, KIFC3, LDHD, MC1R, CLUH, AC005696.1, TRAF4, JUP, RPL27, COL1A1, RNF43, TRIM37, LOC124904039, USP32, POLG2, DDX5, CEP95, ACTG1,
ANKRD12, NDUFV2-AS1, INO80C, ENSG00000267140, ENSG00000289891, MBD2, PIAS4, KDM4B, DDX39A, UBA52, KMT2B, HNRNPL, SERTAD3, SERTAD3-AS1, FUT1, BCAT2, FIZ1, ZNF524, ZBTB45, RNASEH1, RNASEH1-DT, ENSG00000286905, YWHAQ, HPCAL1, LOC101929691,
SF3B6, FAM228B, CENPO, PTRHD1, CYP1B1, CYP1B1-AS1, EPCAM, FOXN2, LOC105374593, TMSB10, SEPTIN10, SOWAHC, MTLN, VMA22, IMP4, HSPE1, HSPD1, HSPE1-MOB4, STRADB, TRAK2, TMBIM1, CNPPD1, RETREG2, PSMF1, AL110114.1,
LZTS3, ENSG00000289183, ZNF335, SNAP29, PI4KA, GGA1, JOSD1, ACO2, PHF5A, TADA3, ARPC4, ARPC4-TTLL3, RAB5A, EFHB, CTNNB1, ENSG00000164053, AC134772.1, ENSG00000228350, HYAL3, NAA80, HEMK1, POC1A, CEP15, PTPRG-AS1, HSPBAP1,
HPS3, UVSSA, ANAPC4, RBM47, NUP54, ENSG00000286074, HNRNPD, ENSG00000272677, ICE1, ICE1-DT, PLPP1, ENSG00000285804, STARD4, STARD4-AS1, AFF4, AFF4-DT, ENSG00000288892, LINC01844, PRELID2, GRK6, RPP40, LYRM4-AS1, DSP, DSP-AS1, H4C8,
ENSG00000289447, CENPQ, MMUT, DST, ENSG00000231441, SYNCRIP, ENSG00000271793, SNX3, ARID1B, TMEM181, AL627422.2, SOD2, ACTB, AC006483.2, ENSG00000289109, CBX3, HNRNPA2B1, BAZ1B, HIP1, BRI3, TAF6, CNPY4, IFRD1, STRA8, ABCB8,
ENSG00000253695, PINX1, ERLIN2, LOC102723701, FABP5, ENSG00000254027, CPQ, YWHAZ, SNAPC3, UBAP2, ENSG00000288949, RN7SKP114, ZNF367, GSN, SET, ENSG00000204055, MAN1B1, MAN1B1-DT, NADK, GNB1, TMEM52, PEX10, ACOT7, CAMTA1, VAMP3,
LYPLA2, PNRC2, RSRP1, AL031432.3, STMN1, MIR3917, SFN, TENT5B, WASF2, FAM76A, AL020997.5, YTHDF2, MECR, FABP3, KHDRBS1, TMEM54, TRAPPC3, MTF1, RRAGC, RRAGC-DT, ENSG00000204060, ELOVL1, ENSG00000288772, SLC6A9, TMEM53,
ARMH1, UROD, HECTD3, LINC01144, PRDX1, ATPAF1, EFCAB14, FAF1, CDKN2C, USP1, BCL10, ENSG00000223653, RPL5, TMED5, CCDC18, DR1, ENSG00000223745, GNAI3, ENSG00000290117, LAMTOR5, LAMTOR5-AS1, KCNA2, RNVU1-21, MIR5087, OTUD7B,
CDC42SE1, MLLT11, AL450992.3, S100A4, GATAD2B, LOC101928059, SLC39A1, AL358472.4, FLAD1, KRTCAP2, UBQLN4, LAMTOR2, MPC2, DCAF6, LAMC2, CDC73, ELF3, SNRPE, NUCKS1, EIF2D, DYRK3, DYRK3-AS1, RCOR3, LINC02608, PPP2R5A,
LOC105373289, GUK1, FBH1, ANKRD16, UPF2, DHTKD1, VIM, MIR1915, ENSG00000277563, ARHGAP21, LOC124906892, SGMS1, SIRT1, SLC25A16, DNAJB12, DNAJC9, DNAJC9-AS1, PPP3CB, PPP3CB-AS1, AL844892.2, AVPI1, CUEDC2, C10orf143, CAVIN3, LOC101927825,
ZNF143, ZNF143-AS1, CTR9, HPS5, GTF2H1, PACSIN3, SLC39A13, SLC39A13-AS1, FADS3, SNORA57, CSKMT, ENSG00000255432, C11orf98, NXF1, SLC3A2, ATL3, COX8A, ENSG00000256100, OTUB1, SNX15, ENSG00000290057, NEAT1, MALAT1, KAT5, CFL1,
SLC29A2, LRFN4, POLD4, AP003419.2, NUDT8, CLPB, LIPT2, LIPT2-AS1, TSKU, TSKU-AS1, PAK1, USP35, KCTD21, RAB30, PCF11, ENSG00000254699, PANX1, FUT4, SIK2, DLAT, CEP164, AP000892.1, KMT2A, RN7SL688P, RPUSD4,
SIRAL1, TIGAR, COPS7A, ENSG00000288814, BORCS5, LOH12CR2, H4C16, AC087239.1, ENSG00000289928, INTS13, FGFR1OP2, ETFBKMT, RESF1, ENSG00000255760, YARS2, AC087588.3, SCAF11, ENSG00000289046, PRKAG1, ENSG00000258017, CERS5, NR4A1, MAP3K12, ERBB3, ZC3H10,
STAT6, DDIT3, DCTN2, C12orf75, CORO1C, VHRT, SPRING1, RNFT2, BICDL1, DENR, ENSG00000186184, GSX1, HMGB1, USPL1, MRPS31, SUCLA2, WDFY2, KLF5, TM9SF2, ENSG00000280734, IRS2, CARS2, SALL2, BCL2L2, SCFD1,
PPP2R3C, PRORP, ENSG00000258790, PYGL, MIR4708, EXD2, ZFYVE1, NPC2, ISCA2, ENSG00000259687, SPTLC2, ENSG00000275198, WDR20, ZNF839, LINC02323, ZBTB42, CEP170B, PACS2, TEDC1, ENSG00000251161, SERF2, MINDY2, RAB8B, CSNK1G1, PIF1,
ENSG00000259347, FBXO22, SCAPER, MORF4L1, RHBDF1, E4F1, ABCA3, ABCA17P, KCTD5, ENSG00000279901, HAPSTR1, SOCS1, TXNDC11, GSPT1, ENSG00000258186, ENSG00000291073, PALB2, DCTN5, ZNF764, FBXL19, FBXL19-AS1, TENT4B, ENSG00000261884, VAC14, ATXN1L,
ZFP1, GSE1, MAP1LC3B, DVL2, PHF23, GABARAP, ENSG00000279641, TP53, AC104024.3, B9D1, PYY2, AC010761.2, DHRS13, AC104564.4, ERBB2, MIEN1, STAT3, CAVIN1, NAGLU, ENSG00000266929, HEXIM2, ENSG00000224505, ENSG00000233483, ENSG00000267278, KPNB1,
SLC35B1, AC015795.1, SUPT4H1, ENSG00000285897, MTMR4, ENSG00000289147, AC025048.1, MAP3K3, LLGL2, TNRC6C, ENSG00000279886, CBX2, EIF4A3, ENSG00000279259, ENSG00000289182, MYL12B, MYL12-AS1, RIOK3, RNF125, ENSG00000263917, SMAD2, PALM, PTBP1, MIDN, ENSG00000288704,
CIRBP, KLF16, CSNK1G2, PLEKHJ1, SF3A2, MIR6789, FZR1, TJP3, DPP9, RPL36, HSD11B1L, MICOS13, ALKBH7, EVI5L, CD320, RAB11B, MIR4999, RAB11B-AS1, FBXL12, SLC44A2, ILF3, ILF3-DT, IER2, AC004257.1, MYO9B,
HAUS8, RAB3A, AC005759.1, GDF15, SSBP4, WDR62, THAP8, TBCB, CAPNS1, ZNF793, ZNF793-AS1, C19orf33, SIRT2, NFKBIB, PAF1, MED29, PLEKHG2, EGLN2, HNRNPUL1, CCDC97, LOC105372401, RPS19, POU2F2, ENSG00000254887, MIR4323,
CLPTM1, AC011481.1, RELB, FOSB, SYMPK, CALM3, PPP5D1P, MIR3190, MIR3191, SELENOW, AC011450.1, DKKL1, SCAF1, HSPBP1, ZNF628, ENSG00000269859, ZNF581, ZNF446, AC012313.7, RAB10, WDR43, SLC30A6, SLC30A6-DT, CDC42EP3, PPP1R21,
ENSG00000272663, AHSA2P, XPO1, NAGK, AC007881.3, SMYD5, INO80B, INO80B-WBP1, TTC31, CCDC142, IMMT, AC009309.1, CHMP3, MAP4K4, GCC2, ACOXL, EPB41L5, TMEM185B, NIFK, CCNT2, ENSG00000224043, DARS1-AS1, ORC4, MBD5, PPIG,
DCAF17, METTL8, DYNC1I2, BMPR2, AC064836.3, CYP20A1, ENSG00000289294, ENSG00000227946, SMARCAL1, ENSG00000235042, PNKD, CTDSP1, USP37, CNOT9, CHPF, TMEM198, STK11IP, ENSG00000289018, HDAC4, HDAC4-AS1, HDLBP, SEPTIN2, STK25, ING5, NRSN2-AS1,
SOX12, PANK2, ENSG00000229539, PCNA, CDS2, GINS1, HM13-AS1, DYNLRB1, ACSS2, AL035420.1, NORAD, TGIF2, DLGAP4-AS1, PCIF1, ZNFX1, ZFAS1, SNORD12C, ENSG00000274760, ENSG00000277830, AL161937.1, LINC01275, PMEPA1, NKILA, STX16, STX16-NPEPL1,
UCKL1, VPS26C, AP001412.1, GET1, ENSG00000227406, PRMT2, CECR2, CASTOR1, DRG1, MYH9, MYH9-DT, MRTFA, TOB2, ENSG00000289841, TTLL12, CRBN, BHLHE40, THUMPD3-AS1, OGG1, TMEM43, RBSN, ENSG00000289750, TBC1D5, LOC105376975, DYNC1LI1,
PTPN23, PTPN23-DT, SHISA5, COL7A1, SLC25A20, LAMB2, GPX1, MIR5787, RASSF1, RASSF1-AS1, RUVBL1, RPN1, NUDT16-DT, NUDT16, DNAJC13, SLC33A1, ENSG00000284952, LOC105374174, IQCJ-SCHIP1, PDCD10, SNHG33, AP2M1, TMEM41A, TMEM41A-DT, ST6GAL1,
TPRG1, ENSG00000234076, ENSG00000289385, RNF168, ENSG00000232065, ADD1, CPEB2, KLF3, ENSG00000231160, DANCR, LOC107986281, MIR4449, REST, UBA6, UBA6-DT, CDKL2, ANXA3, ENSG00000284968, ANKRD50, PLK4, RPS3A, PPID, HMGB2, ENSG00000288728, AGA-DT,
ING2, ING2-DT, LRP2BP, ANKRD37, ZFP42, ENSG00000248925, PDCD6, PDCD6-AHRR, BRD9, TRIP13, RPL37, RIMOC1, ZBTB35, POLR3G, MBLAC2, CAST, AC009126.1, LNPEP, TRIM36, LMNB1, LMNB1-DT, PPP2CA, MIR3661, ENSG00000270177, ENSG00000272772,
DDX46, TAF7, ENSG00000288095, HMGXB3, TIGD6, LARP1, CNOT8, AC091820.2, LOC105377730, BNIP1, ENSG00000253172, ENSG00000233937, ENSG00000271361, ENSG00000288612, LOC105374901, HIVEP1, H4C4, ZNF184, AL021918.5, ZNF76, CCDC167, BYSL, MED20, ENSG00000288721, C6orf132,
UBR2, CUL7, ABCC10, ENSG00000290002, ZNF292, ENSG00000111850, ANKRD6, ENSG00000286562, LINC01013, HBS1L, LOC124901405, HEBP2, ENSG00000215878, DCPH1, RMND1, AL355297.3, ACAT2, SOD2-OT1, AGPAT4, RPS6KA2, EIF3B, ENSG00000235944, ENSG00000291099, RAC1, SKAP2,
ENSG00000234336, KBTBD2, HERPUD2, HERPUD2-AS1, FASTKD4, UPP1, SDHAF3, TECPR1, ZCWPW1, MEPCE, SLC12A9, SLC12A9-AS1, LOC128031837, ENSG00000288640, CAV1, AHCYL2, LOC105375501, ENSG00000290319, STMP1, LUC7L2, TPK1, PRKAG2, ENSG00000239911, LINC01003, AC107373.2,
DCTN6, DCTN6-DT, UBXN8, THAP1, ENSG00000286837, FNTA, MIR124-2, TPD52, OSGIN2, ESRP1, AZIN1, ENSG00000253320, ENSG00000289653, TRIB1, ENSG00000253438, NDRG1, ZFAT, PLEC, MAF1, SLC52A2, VPS28, RCL1, RUSC2, CCDC107, RMRP,
CREB3, TLN1, MIR6853, GNE, RNA5SP283, LINC01410, AL512625.3, TLE1, TLE1-DT, TUT7, SPIN1, GADD45G, ENSG00000285907, ENSG00000289123, MIRLET7A1HG, TXN, SUSD1, ENSG00000225513, LRSAM1, RPL12, SLC27A4, ENSG00000234705, PTPA, AL161785.2, TOR1B,
AK8, SPACA9, TSC1, GFI1B, MIR548AW, GTF3C5, LOC105376306, ARSD, TMSB4X, PRDX4, ALG13, AL590822.1, LRRC47, RPL22, AL031848.2, ENO1, ENO1-AS1, H6PD, LINC02606, UBE4B, KIF1B, CASZ1, MTHFR, CLCN6, RNU5E-4P,
DNAJC16, FBLIM1, ENSG00000291077, NBPF1, PINK1, MIR6084, CDC42, ENSG00000285752, C1QC, ZNF436, ZNF436-AS1, ID3, GALE, STPG1, RCAN3, SYF2, AL031432.4, PAFAH2, CNKSR1, KDF1, XKR8, AL512288.1, EYA3, RCC1, SNHG3,
TMEM200B, SRSF4, MATN1-AS1, PEF1, ENSG00000235790, AC114488.3, TMEM39B, AL445248.1, EIF3I, TMEM234, MARCKSL1, S100PBP, YARS1, ZMYM6, ZMYM1, ENSG00000271741, ADPRS, ZMPSTE24, ENSG00000259943, KIF2C, RPS8, AL592166.1, SNORD55, PLK3, HPDL,
TESK2, ENSG00000288208, AKR1A1, GPBP1L1, ENSG00000291138, NENFP1, CYP4X1, FOXD2, TTC39A, OSBPL9, TUT4, CZIB, CZIB-DT, PARS2, USP24, ATG4C, MIER1, GNG12-AS1, CTH, PTGER3, CRYZ, TYW3, ZNHIT6, ODF2L, SH3GLB1,
CLCA4-AS1, PKN2, PKN2-AS1, BCAR3, SLC44A3-AS1, RNPC3, RNPC3-DT, SLC25A24, AL359258.2, ENSG00000280186, WDR47, LOC101928718, DDX20, WNT2B, SLC16A1, ENSG00000226419, ATP1A1, TTF2, TENT5C, TENT5C-DT, H2AC20, H2BC21, APH1A, C1orf54, CIART,
ENSG00000289041, MCL1, VPS72, ZNF687, ZNF687-AS1, TPM3, ENSG00000289103, TRIM46, MUC1, RUSC1, RUSC1-AS1, SEMA4A, ENSG00000289593, CRABP2, MRPL24, AIM2, F11R, DEDD, PPOX, ENSG00000290115, MGST3, TADA1, GPR161, ATP1B1, KIFAP3,
DARS2, CENPL, SWT1, TRMT1L, DDX59, DDX59-AS1, ARL8A, KLHL12, MDM4, LEMD1, SLC45A3, NEK2, NEK2-DT, AC092803.4, SMYD2, PTPN14, IARS2, AIDA, BROX, SRP9, ACBD3, LIN9, PARP1, MRPL55, IBA57,
RNF187, ENSG00000279306, SLC35F3, GNG4, AHCTF1, PFKFB3, PFKFB3-AS1, PHYH, NMT2, PLXDC2, LOC124902388, LINC02643, MIR1915HG, MLLT10, OTUD1, AL512603.2, KIF5B, PARD3, MARCHF8, NCOA4, ARHGAP22, RTKN2, NRBF2, HERC4, RUFY2,
KIFBP, TSPAN15, UNC5B, DDIT4-AS1, ENSG00000288559, ANXA7, VCL, VDAC2, COMTD1, AL583852.1, ANXA11, DYDC2, DYDC1, SHLD2, GLUD1, EXOC6, CEP55, FRAT2, ENSG00000225850, R3HCC1L, OLMALINC, ENSG00000289301, PPRC1, ACTR1A, SUFU,
ARL3, SFXN2, ENSG00000166272, MXI1, ABLIM1, PRDX3, INPP5F, TACC2, AL451069.2, PKP3, SIGIRR, CEND1, TSPAN4, STIM1, STIM1-AS1, AC090587.2, TRIM6, TRIM6-TRIM34, SMPD1, TAF10, ENSG00000289518, MIR8070, ENSG00000255400, MICAL2, PARVA,
TEAD1, BTBD10, AC021269.3, FAR1, COPB1, ZDHHC13, CSTF3, CSTF3-DT, CAT, RAG1, TRAF6, ENSG00000280331, TTC17, AC087276.2, ACCS, ZNF408, ARHGAP1, CELF1, NUP160, SELENOH, ENSG00000254732, CTNND1, AP001363.2, AHNAK, B3GAT3,
TMEM179B, AP001160.3, LINC02724, CDCA5, ZFPL1, ZNHIT2, AP003068.3, ENSG00000278952, CAPN1, CAPN1-AS1, ENSG00000289883, TALAM1, ZNRD2, ENSG00000260233, MAP3K11, EFEMP2, BANF1, EIF1AD, KLC2, LOC124902694, NPAS4, MRPL11, PC, ANKRD13D, SSH3,
GSTP1, C11orf24, LOC105369363, LAMTOR1, ANAPC15, ARAP1, ENSG00000285693, ATG16L2, FAM168A, RAB6A, AP002770.1, MRPL48, PGM2L1, AP001085.1, MIR548AL, KLHL35, ENSG00000255326, UVRAG, ENSG00000255507, CAPN5, AP003680.1, PRCP, RAB30-DT, CCDC90B, ENSG00000255234,
DLG2, TMEM126B, CREBZF, KDM4D, ENSG00000245552, MTMR2, CCDC82, JRKL, YAP1, DCUN1D5, DYNC2H1, CUL5, AP003307.1, RDX, LINC02762, AP003174.1, TMEM25, TTC36-AS1, BCL9L, MIR4492, SLC37A4, CBL, AP001360.1, SCN3B, SPA17,
SIAE, MSANTD2, MSANTD2-AS1, CCDC15, CCDC15-DT, ETS1, ACAD8, THYN1, AC005865.2, ENSG00000291189, SCNN1A, LTBR, AC125494.3, PTMS, MIR200CHG, FOXJ2, MAGOHB, CREBL2, EMP1, RECQL, GOLT1B, MED21, STK38L, MRPS35, ENSG00000256377,
CAPRIN2, LINC00941, AC010198.1, AMN1, AMN1-AS1, FGD4, PKP2, KIF21A, SLC38A4-AS1, KANSL2, TUBA1B, TUBA1A, TUBA1C, TMBIM6, NCKAP5L, BCDIN3D-AS1, EIF4B, TNS2-AS1, RARG, ATF7, ATF7-NPFF, CBX5, NFE2, BLOC1S1, ENSG00000258311,
ORMDL2, SARNP, DNAJC14, TMEM198B, RAB5B, RPL41, AC034102.6, MYL6B, ANKRD52, IL23A, STAT2, BAZ2A, PTGES3, NAB2, MBD6, KIF5A, USP15, MIR6125, MIRLET7IHG, AC048341.2, MIRLET7I, LINC01465, MDM2, FRS2, OSBPL8,
ENSG00000257526, SYT1, PAWR, PPP1R12A, PPP1R12A-AS1, METTL25, CCDC59, AC010201.3, SOCS2, SOCS2-AS1, UQCC6, HCFC2, GLT8D2, ALDH1L2, WASHC4, PWP1, PRDM4, KCTD10, UBE3B, C12orf76, TCTN1, ERP29, TMEM116, RASAL1, DDX54,
RITA1, MAP1LC3B2, GCN1, MLEC, P2RX7, AC084018.1, MLXIP, CCDC92, AC068790.6, NCOR2, UBC, MIR5188, SLC15A4, RAN, SFSWAP, PGAM5, GOLGA3, ZNF140, MPHOSPH8, LATS2, MIPEPP3, LOC101928764, MICU2, LINC00540, ENSG00000289217,
TNFRSF19, MIPEP, PCOTH, KATNAL1, ENSG00000236094, ELF1, WBP4, TPT1, ENSG00000170919, ZC3H13, CPB2-AS1, LCP1, LRRC63, INTS6-AS1, INTS6, DHRS12, ENSG00000231856, THSD1, ENSG00000250299, ENSG00000273784, MYCBP2, LOC127898562, OBI1, MIR17HG, TGDS,
TPP2, PIP4P1, PNP, DAD1, LRP10, HAUS4, MIR4707, HOMEZ, AP1G2, NRL, IRF9, REC8, CHMP4A, ENSG00000254692, TINF2, ENSG00000289979, DHRS1, NOP9, NFATC4, LINC01551, RPL23AP8, SRP54, ENSG00000258704, SEC23A, SEC23A-AS1,
TRAPPC6B, NAA30, ACTR10, MAX, ATP6V1D, EIF2S1, SRSF5, DCAF4, PSEN1, GPATCH2L, AC016526.4, TMEM63C, POMT2, GSTZ1, CALM1, DGLUCY, PPP4R3A, ATXN3, AK7, BEGAIN, KLC1, BRF1, LINC02352, SLC12A6, AQR,
EIF2AK4, BUB1B, ENSG00000137843, PAK6-AS1, DNAJC17, ZFYVE19, SPINT1, SPINT1-AS1, RHOV, ENSG00000274798, HAUS2, LRRC57, ENSG00000285942, STARD9, TP53BP1, MAP1A, AC051619.6, USP8, SPPL2A, SCG3, TMOD3, CCPG1, PIERCE2, MINDY2-DT, GTF2A2,
TPM1, ENSG00000259498, TRIP4, PLEKHO2, ENSG00000249240, RNU5B-1, SMAD3, FEM1B, ENSG00000260657, EWSAT1, UACA, ADPGK, ADPGK-AS1, STOML1, STRA6, AC100835.1, EDC3, MAN2C1, ENSG00000260274, IMP3, LINGO1, CHRNB4, MTHFS, AC015871.7, LOC105370921,
AP3B2, SEC11A, PDE8A, DET1, POLG, POLG-DT, PRC1, ALDH1A3-AS1, CHSY1, AXIN1, MRPL28, FBXL16, CIAO3, BAIAP3, JPT2, HAGH, ZNF598, ECI1, ATP6V0C, ENSG00000259784, CEMP1, MIR3178, ENSG00000215154, LOC652276, FLYWCH2,
LOC124900372, ZNF205, ZNF174, ZSCAN32, LINC01569, CDIP1, ZNF500, SEC14L5, CARHSP1, CARHSP1-DT, CPPED1, ABCA15P, KDM8, RABEP2, AC009133.2, TMEM219, LOC112694756, ZNF48, ZNF771, SRCAP, SRCAP-AS1, ZNF629, ZNF668, ZNF646, VPS35,
ORC6, SIAH1, CHD9, ENSG00000205361, ENSG00000291095, CCDC102A, MMP15, GINS3, AC009118.2, PDP2, B3GNT9, MATCAP1, ELMO3, FBXL9P, TMEM208, CTCF, LOC100505942, NUTF2, EDC4, DPEP2, SMPD3, AC099521.3, ZFP90, CDH3, CDH3-AS1,
NQO1, NQO1-DT, AC009097.4, GLG1, WDR59, ZNRF1, CMC2, CENPN, ENSG00000286221, FBXO31, BANP, APRT, CHMP1A, SPATA33, CRK, DPH1, MNT, PAFAH1B1, CTNS, SHPK, ENSG00000262304, SPAG7, AC004771.4, CAMTA2, AC004771.3,
PIMREG, DLG4, CLDN7, EIF5A, TMEM102, CHRNB1, ZBTB4, ENSG00000181222, TNFSF12, TNFSF12-TNFSF13, EIF4A1, ENSG00000264772, WRAP53, EFNB3, ENSG00000288748, ENSG00000288929, SLC25A35, TMEM220, TMEM220-AS1, ENSG00000285220, AC015908.2, ENSG00000289964, ELAC2, PMP22, UBB,
PEMT, AC020558.1, DRG2, MAPK7, SPECC1, TNFAIP1, IFT20, PHF12, PIPOX, ZNF207, MIR632, PSMD11, NLE1, LASP1, GRB7, ORMDL3, LRRC3C, AC090844.2, MED24, TUBG1, RETREG3, PLEKHH3, EZH1, VAT1, DUSP3,
TMUB2, ASB16-AS1, ATXN7L3, GRN, FZD2, CDC27, KPNB1-DT, SP2, ENSG00000264920, NFE2L1, UBE2Z, ENSG00000248278, PHB1, FAM117A, KAT7, LRRC59, LUC7L3, TOB1, TOB1-AS1, SPAG9, MBTD1, UTP18, CLTC, AC091271.1, BCAS3,
CYB561, CCDC47, DDX42, SMARCD2, SNORA50C, ENSG00000281311, TEX2, AMZ2P1, AMZ2, AC005332.1, WIPI1, ENSG00000227036, VCF1, MTNAP1, CPSF4L, LINC00469, NAT9, SLC38A12, SLC16A5, GRB2, ENSG00000265342, CASKIN2, TSEN54, JMJD6, METTL23,
MFSD11, SRSF2, LOC105371899, ENSG00000280122, SEPTIN9, TMC6, TK1, AFMID, BIRC5, USP36, ENDOV, RNF213-AS1, TMEM105, MCRIP1, ANAPC11, ALYREF, HEXD, OGFOD3, CYBC1, AC132938.6, MYL12A, AP005329.3, LINC01895, MTCL1, RALBP1,
NAPG, TUBB6, PSMG2, SPIRE1, MIB1, LAMA3, IMPACT, ZSCAN30, ZNF271P, AC011815.1, ZNF24, RMP24, ENSG00000278986, RPRD1A, ELP2, SLC39A6, ENSG00000288917, EPG5, ENSG00000286583, POLI, ENSG00000277324, CCDC68, TCF4, LOC105372126, TIMM21,
FBXO15, CNDP2, PLPP2, CDC34, TMEM259, ABCA7, CIRBP-AS1, PWWP3A, PCSK4, PLK5, AC027307.1, TCF3, SCAMP4, MKNK2, TIMM13, CACTIN, EEF2, MAP2K2, NDUFA11, VMAC, ENSG00000267314, ENSG00000267740, KHSRP, FBN3, LOC124900430,
RPL10P15, UBL5, TYK2, KEAP1, TMED1, C19orf38, SMARCA4, RAB3D, ELAVL3, ENSG00000289985, HOOK2, SYCE2, MIR5695, CALR, AC011446.3, ENSG00000267598, YJU2B, PODNL1, DCAF15, NOTCH3, AKAP8, WIZ, RAB8A, AP1M1, AC020911.3,
MED26, ENSG00000141979, SMIM7, ENSG00000268790, TMEM38A, CCDC124, JUND, MIR3188, KXD1, GATAD2A, LINC01224, ZNF599, FXYD5, LSR, DMKN, RBM42, LIN37, POLR2I, ENSG00000279504, ZNF529, ZNF529-AS1, ZNF790, ZNF345, ENSG00000291239, ZNF568,
ZNF607, ENSG00000267552, DPF1, YIF1B, CATSPERG, AC005625.1, CAPN12, FBXO17, AC011455.6, FBXO27, MIR4530, TIMM50, DYRK1B, FBL, COQ8B, ITPKC, AXL, RABAC1, PAFAH1B3, PRR19, ZNF576, IRGQ, SRRM5, KCNN4, TOMM40,
ENSG00000267282, APOE, ZNF296, GEMIN7, PPM1N, VASP, OPA3, EML2-AS1, SIX5, ENSG00000269151, CCDC8, SLC1A5, AC008622.2, SAE1, BBC3, NAPA, EHD2, ODAD1, SYNGR4, TMEM143, CYTH2, LOC105372430, DBP, SEC1P, FTL,
SNRNP70, ENSG00000269403, PPP2R1A, ZNF836, ENSG00000267827, AC010320.1, ZNF888, ENSG00000269646, MYADM, ENSG00000228323, TNNT1, DNAAF3, LOC124904795, ENSG00000279063, EPN1, AC008735.2, ZNF471, ZFP28, ZFP28-DT, ZNF470, ZNF470-DT, ZNF805, ZNF550, ZNF274, RNF225,
RPL23AP79, ENSG00000290112, EIPR1, ID2, AC093904.1, ITGB1BP1, CPSF3, ADAM17, ENSG00000271855, KCNS3, WDR35, WDR35-DT, HS1BP3, TP53I3, NCOA1, AGBL5, AGBL5-AS1, OST4, KHK, EIF2B4, SNX17, PPM1G, NRBP1, ZNF512, ENSG00000259080,
BIRC6, FEZ2, STRN, HNRNPLL, MTA3, AC010883.3, ENSG00000276048, LINC01833, ENSG00000274547, SIX2, SOCS5, ENSG00000222005, MSH2, MSH6, VRK2, AC068193.1, PUS10, PEX13, SANBR, USP34, USP34-DT, LOC107985767, ENSG00000289855, UGP2, RAB1A,
ACTR2, ENSG00000273763, APLF, FBXO48, GMCL1, PCBP1-AS1, ENSG00000289615, ENSG00000257800, BOLA3, BOLA3-DT, DOK1, HK2, POLE4, SH2D6, AC062037.3, TMEM150A, CD8A, TMEM127, CIAO1, SNRNP200, KANSL3, TMEM131, VWA3B, REV1, LIMS1,
CKAP2L, ACTR3, AC110769.2, ACTR3-AS1, RALB, AC018866.1, LINC01823, SFT2D3, FAM168B, SMPD4BP, MZT2A, DARS1, STAM2, AC079790.2, NR4A2, WDSUB1, MARCHF7, AC009961.1, TANK, ENSG00000224467, SCN9A, CERS6, CHRNA1, RBM45, CHROMR,
ENSG00000289205, HIBCH, NABP1, BZW1, BZW1-AS1, NDUFB3, HYCC2, CFLAR, CASP8, ALS2, NOP58, RAPH1, IDH1, KANSL1L, AC006994.2, ATIC, AC092844.1, IGFBP2, BCS1L, ZNF142, TTLL4, NHEJ1, MRPL44, FBXO36, B3GNT7,
GIGYF2, USP40, AC093585.1, ENSG00000289555, SLC52A3, NSFL1C, PDYN-AS1, SLC4A11, AL109976.1, DNAAF9, CDC25B, BTBD3, DSTN, ZNF133, DTD1, RIN2, AL121761.1, LOC284788, THBD, LINC01431, NINL, ZNF337, ENSG00000226465, ENSG00000289875, ASXL1,
CHMP4B, ZNF341-AS1, AHCY, MMP24OS, GDF5, CEP250, EPB41L1, RBL1, AL136172.1, SRC, BLCAP, SNHG11, LPIN3, L3MBTL1, OSER1, OSER1-DT, YWHAB, AL008725.1, PABPC1L, AL162458.1, ZNF334, ADNP, ZFP64, GNAS, ENSG00000130703,
STMN3, MIR647, MIR1914, TCEA2, CXADR, CFAP298, CFAP298-TCP10L, DONSON, SETD4, ENSG00000236677, CBR3-AS1, DOP1B, DYRK1A, AP001437.1, AP001437.2, PSMG1, AF129408.1, HMGN1, PFKL, ENSG00000289144, LSS, MCM3AP-AS1, C21orf58, PCNT, BCL2L13,
HIRA, MRPL40, TXNRD2, PRODHLP, ENSG00000284630, YPEL1, GAS2L1, SMTN, AC005005.3, SFI1, PRR14L, YWHAH, YWHAH-AS1, Z82244.1, MCM5, MIR6819, EIF3D, PLA2G6, ADSL, ENSG00000284431, RBX1, TCF20, ENSG00000182057, CYB5R3, LOC124905134,
ENSG00000197182, TRABD, RAD18, SETD5, BRPF1, SEC13, RAF1, ENSG00000290072, CHCHD4, XPC, LSM3, CCDC174, HACL1, BTD, ANKRD28, AC090945.1, DPH3, OXNAD1, STT3B, ENSG00000288926, OSBPL10, ZNF860, GPD1L, FBXL2, LOC124909362,
UBP1, LRRFIP2, ENSG00000290046, ACVR2B, EIF1B, ENTPD3-AS1, ZNF621, TRAK1, SS18L2, SEC22C, ENSG00000289558, ENSG00000186448, ENSG00000233509, PFKFB4, CELSR3, IP6K2, WDR6, DAG1, APEH, GNAI2, SEMA3B, IFRD2, DCAF1, DCP1A, DENND6A,
DENND6A-DT, LINC00877, GBE1, CGGBP1, ZNF654, LOC128031834, CPOX, ZBTB11, ZBTB11-AS1, DPPA2, NECTIN3, ENSG00000242242, C3orf52, AC092468.1, ARHGAP31-AS1, GSK3B-DT, RABL3, GTF2E1, KPNA1, LOC107984000, SNX4, NUDT16L2P, CPNE4, AMOTL2, MSL2,
STAG1, STAG1-DT, ARMC8, SLC25A36, TRPC1, AC072028.1, TIPARP, LINC00886, RNA5SP146, AC092944.1, SLC66A1LP, MFSD1, AC080013.5, TRIM59, TRIM59-IFT80, TERC, Telomerase-vert, SKIL, TBL1XR1, ZNF639, FXR1, KLHL24, EIF2B5, ENSG00000272721, AC131235.3,
MIR1224, EIF4G1, POLR2H, RPL39L, LPP, LINC02026, TMEM44, ENSG00000229334, LSG1, ACAP2, TFRC, SENP5, ENSG00000289446, ZNF721, SLC75A1, ENSG00000249673, LYAR, ZBTB49, CRMP1, KIAA0232, TBC1D14, CPEB2-DT, FBXL5, ZBED11, ENSG00000288606,
PI4K2B, ZCCHC4, RFC1, UGDH, UGDH-AS1, SMIM14, SMIM14-DT, UCHL1, ATP10D, ENSG00000286294, CNGA1, SLAIN2, SCFD2, TMEM165, SRD5A3-AS1, UTP3, DCK, BTC, G3BP2, USO1, CCNG2, MRPL1, RASGEF1B, HNRNPDL, SEC31A,
THAP9, THAP9-AS1, C4orf36, AFF1, ABCG2, HERC5, SNCA, SNCA-AS1, ADH5, LOC100507053, UBE2D3, GSTCD, INTS12, MCUB, CASP6, GAR1, GAR1-DT, AP1AR, ENSG00000260526, ANK2, SYNPO2, MFSD8, ABHD18, LARP1B, JADE1,
ELF2, ENSG00000288785, RAB33B, RAB33B-AS1, TBC1D9, ENSG00000273472, IL15, FBXW7, MIR4453HG, MIR4453, SAP30-DT, CENPU, UFSP2, CFAP96, CCDC110, ENSG00000249679, ENSG00000271119, ENSG00000291055, TENT4A, ANKRD33B, ENSG00000286970, MTMR12, LOC124900637, FBXO4, CDC20B,
MIR449C, SETD9, MAST4, SLC30A5, CENPH, ENSG00000280187, MAP1B, POC5, F2RL1, ENSG00000289924, AGGF1, ENSG00000285000, SCAMP1, SCAMP1-AS1, ATG10, VCAN, EDIL3, EDIL3-DT, CHD1, LOC100289230, MACIR, PJA2, APC, FEM1C, PPIC,
ENSG00000249996, HINT1, RAPGEF6, C5orf15, JADE2, PCBD2, ENSG00000279799, CDC23, HSPA9, ENSG00000280987, SNHG4, PAIP2, PCDHAC1, DIAPH1, ENSG00000228737, RNF14, SPRY4, DPYSL3, ENSG00000288774, ABLIM3, RNU6-588P, RPS14, SLC36A1, GEMIN5, CCNG1,
ENSG00000254186, PANK3, CREBRF, CPEB4, FGFR4, PDLIM7, N4BP3, ZNF354A, HNRNPH1, MRNIP, MRNIP-DT, RNF130, ZFP62, MIR4638, TRIM52, ENSG00000248275, DUSP22, EXOC2, ENSG00000271727, WRNIP1, LINC01011, TUBB2B, PSMG4, PRP4K, AL138831.1,
AL031123.5, AL139095.5, ENSG00000219993, SIRT5, FAM8A1, ENSG00000286885, E2F3, ENSG00000289981, TDP2, ACOT13, H3C1, H4C2, H2BC4, ENSG00000291336, H4C6, H2BC11, ZNF391, SMIM29-AS1, SMIM29, NUDT3, SNRPC, ANKS1A, RPL10A, STK38, RNF8,
SAYSD1, ENSG00000124593, PRICKLE4, CCND3, PEX39, SRF, SCIRT, SLC29A1, SUPT3H, TNFRSF21, GSTA4, RN7SK, LRRC1-DT, LRRC1, ZNF451, EEF1A1, SENP6, MEI4, TTK, BCKDHB, IBTK, SNHG5, LOC124901355, PNRC1, PNRC1-DT,
SRSF12, PRDM1, ATG5, CRYBG1, AL356859.1, OSTM1, SESN1, CD164, AL359711.2, WASF1, CDC40, STX7, MAP7, HECA, CITED2, PHACTR2, SF3B5, PCMT1, ULBP1, RAET1K, MTHFD1L, AKAP12, MTRF1L, RGS17, TFB1M,
AL117344.2, DYNLT1, EZR, RSPH3, TAGAP-AS1, PACRG, PRKN, THBS2, LFNG, ENSG00000188365, AC093620.1, FAM220A, SMIM10L3, C1GALT1, PHF14, ARL4A, POLR1F, SP4, ENSG00000290069, SNHG26, CYCS, ENSG00000288962, EVX1-AS, FKBP9, NT5C3A,
BBS9, SEPTIN7, SEPTIN7-DT, MATCAP2, ANLN, RNU7-35P, YKT6, NUDCD3, PPIA, HUS1, SEC61G, SEC61G-DT, GUSB, ASL, CRCP, ENSG00000290090, KCTD7, ENSG00000284461, RABGEF1, AC027644.3, ENSG00000225969, TMEM120A, PCLO, SRI, AC003991.1,
LRRD1, SLC25A13, BAIAP2L1, MCM7, AP4M1, PPP1R35, PPP1R35-AS1, LRCH4, FBXO24, TRIP6, MIR6875, SRRT, TRIM56, AP1S1, VGF, PLOD3, ENSG00000288749, ATXN7L1, HBP1, CBLL1, CBLL1-AS1, TES, ENSG00000279086, POT1, ENSG00000224897
